Gene list: JAM2
Species: Homo sapiens
Database: Harmonizome dataset Pathway Commons Protein-Protein Interactions
Description: junctional adhesion molecule 2. This gene belongs to the immunoglobulin superfamily, and the junctional adhesion molecule (JAM) family. The protein encoded by this gene is a type I membrane protein that is localized at the tight junctions of both epithelial and endothelial cells. It acts as an adhesive ligand for interacting with a variety of immune cell types, and may play a role in lymphocyte homing to secondary lymphoid organs. Alternatively spliced transcript variants have been found for this gene. [provided by RefSeq, Jul 2012] (NCBI Entrez Gene Database, 58494)
Link: http://www.ncbi.nlm.nih.gov/gene/58494
Set type: interacting protein
Association: protein-protein associations from low-throughput or high-throughput protein-protein interaction data
Measurement: association by data aggregation

Genes (12):
CSNK1A1L, F2RL2, GPR20, ITGA4, ITGB1, JAM3, NME3, PARD3, SOX8, TDP2, TJP1, YBX1
